very-low-density lipoprotein particle assembly
Bos taurus, Gene Ontology annotations

The non-covalent aggregation and arrangement of proteins and lipids in the liver to form a very-low-density lipoprotein particle.

Identifier: GO:0034379
Synonyms: VLDL assembly
Parent terms: is a plasma lipoprotein particle assembly
Aspect: biological process
Evidence codes: IEA electronic annotation; ISS sequence or structural similarity

Genes annotated directly (2):
- LPCAT3 (lysophosphatidylcholine acyltransferase 3): involved in, IEA; ISS
- CIDEB (cell death inducing DFFA like effector b): involved in, ISS

Genes annotated directly: involved in, IEA (4):
ACSL3, APOB, DGAT1, SOAT2
